Organism: Caenorhabditis elegans
Source: TFLink, small- and large-scale evidence

Targets (65):
sre-1 his-3 rps-3A spd-5 his-48 rnf-121 wip-1 spc-1 ska-3 atx-2 lin-59 mrck-1 idhg-1 rpl-35 tasp-1 atad-3 nrde-2 iff-2 mom-1 cox-5A supr-1 lev-9 rps-12 akap-17A his-4
swsn-3 npp-6 ifet-1 pnc-1 wrt-3 jmjd-1.2 nmad-1 hsp-60 mlcd-1 mrps-28 fld-1 drap-1 scyl-1 rocf-1 sre-23 larp-1 eel-1 puf-9 rpl-3 adr-1 serp-1.1 nsf-1 emb-1 dnj-29 spe-48
ttll-4 lig-4 plrg-1 rps-24 ears-2 pqn-71 dad-1 hach-1 rpl-15 tre-1 ain-1 prp-19 dnj-28 mtcu-2 ftt-2

Transcription factor: ceh-34 (Homeobox protein ceh-34)
